Organism: Homo sapiens
Source: DisGeNET, all sources
Class: Disease or Syndrome

Score 0.3 or more (30):
- KCNA2 (potassium voltage-gated channel subfamily A member 2)
- GNAO1 (G protein subunit alpha o1)
- GRIN1 (glutamate ionotropic receptor NMDA type subunit 1)
- CACNA1A (calcium voltage-gated channel subunit alpha1 A)
- CHD2 (chromodomain helicase DNA binding protein 2)
- DNM1 (dynamin 1)
- FGF12 (fibroblast growth factor 12)
- GABRA1 (gamma-aminobutyric acid type A receptor subunit alpha1)
- GRIN2B (glutamate ionotropic receptor NMDA type subunit 2B)
- SLC1A2 (solute carrier family 1 member 2)
- GABBR2 (gamma-aminobutyric acid type B receptor subunit 2)
- HNRNPU (heterogeneous nuclear ribonucleoprotein U)
- SYNGAP1 (synaptic Ras GTPase activating protein 1)
- DENND5A (DENN domain containing 5A)
- SLC2A1 (solute carrier family 2 member 1)
- ALG13 (ALG13 UDP-N-acetylglucosaminyltransferase subunit)
- MAPK10 (mitogen-activated protein kinase 10)
- SMC1A (structural maintenance of chromosomes 1A)
- PLAA (phospholipase A2 activating protein)
- GPHN (gephyrin)
- KCTD3 (potassium channel tetramerization domain containing 3)
- ACTL6B (actin like 6B)
- ADSL (adenylosuccinate lyase)
- FLNA (filamin A)
- MTOR (mechanistic target of rapamycin kinase)
- RYR3 (ryanodine receptor 3)
- AIMP2 (aminoacyl tRNA synthetase complex interacting multifunctional protein 2)
- NUP214 (nucleoporin 214)
- MAGI2 (membrane associated guanylate kinase, WW and PDZ domain containing 2)
- NEDD4L (NEDD4 like E3 ubiquitin protein ligase)

Score 0.1 to 0.3 (91):
- KCNQ2 (potassium voltage-gated channel subfamily Q member 2)
- SCN1A (sodium voltage-gated channel alpha subunit 1)
- SCN8A (sodium voltage-gated channel alpha subunit 8)
- CDKL5 (cyclin dependent kinase like 5)
- STXBP1 (syntaxin binding protein 1)
- SCN2A (sodium voltage-gated channel alpha subunit 2)
- WWOX (WW domain containing oxidoreductase)
- SZT2 (SZT2 subunit of KICSTOR complex)
- GABRB3 (gamma-aminobutyric acid type A receptor subunit beta3)
- KCNB1 (potassium voltage-gated channel subfamily B member 1)
- TBC1D24 (TBC1 domain family member 24)
- SLC13A5 (solute carrier family 13 member 5)
- SLC35A2 (solute carrier family 35 member A2)
- KCNT1 (potassium sodium-activated channel subfamily T member 1)
- GABRG2 (gamma-aminobutyric acid type A receptor subunit gamma2)
- GRIN2D (glutamate ionotropic receptor NMDA type subunit 2D)
- PIGA (phosphatidylinositol glycan anchor biosynthesis class A)
- SCN1B (sodium voltage-gated channel beta subunit 1)
- SPTAN1 (spectrin alpha, non-erythrocytic 1)
- PLCB1 (phospholipase C beta 1)
- CYFIP2 (cytoplasmic FMR1 interacting protein 2)
- ARX (aristaless related homeobox)
- HCN1 (hyperpolarization activated cyclic nucleotide gated potassium channel 1)
- AARS1 (alanyl-tRNA synthetase 1)
- EEF1A2 (eukaryotic translation elongation factor 1 alpha 2)
- CACNA2D2 (calcium voltage-gated channel auxiliary subunit alpha2delta 2)
- SLC25A22 (solute carrier family 25 member 22)
- KCNT2 (potassium sodium-activated channel subfamily T member 2)
- CACNA1E (calcium voltage-gated channel subunit alpha1 E)
- CAD (carbamoyl-phosphate synthetase 2, aspartate transcarbamylase, and dihydroorotase)
- SLC25A10 (solute carrier family 25 member 10)
- GLS (glutaminase)
- PPP3CA (protein phosphatase 3 catalytic subunit alpha)
- SCN3A (sodium voltage-gated channel alpha subunit 3)
- SCN9A (sodium voltage-gated channel alpha subunit 9)
- ST3GAL3 (ST3 beta-galactoside alpha-2,3-sialyltransferase 3)
- SLC6A1 (solute carrier family 6 member 1)
- VARS1 (valyl-tRNA synthetase 1)
- AP3B2 (adaptor related protein complex 3 subunit beta 2)
- ARHGEF9 (Cdc42 guanine nucleotide exchange factor 9)
- PACS2 (phosphofurin acidic cluster sorting protein 2)
- CUX2 (cut like homeobox 2)
- NECAP1 (NECAP endocytosis associated 1)
- PNPO (pyridoxamine 5'-phosphate oxidase)
- ARV1 (ARV1 fatty acid homeostasis modulator)
- CARS2 (cysteinyl-tRNA synthetase 2, mitochondrial)
- DOCK7 (dedicator of cytokinesis 7)
- NUS1 (NUS1 dehydrodolichyl diphosphate synthase subunit)
- ATP6V1A (ATPase H+ transporting V1 subunit A)
- ATP7B (ATPase copper transporting beta)
- CACNA1B (calcium voltage-gated channel subunit alpha1 B)
- FOLR1 (folate receptor alpha)
- GABRB1 (gamma-aminobutyric acid type A receptor subunit beta1)
- GABRB2 (gamma-aminobutyric acid type A receptor subunit beta2)
- MDH2 (malate dehydrogenase 2)
- NEUROD2 (neuronal differentiation 2)
- NTRK2 (neurotrophic receptor tyrosine kinase 2)
- SOX5 (SRY-box transcription factor 5)
- UGDH (UDP-glucose 6-dehydrogenase)
- CDK2AP1 (cyclin dependent kinase 2 associated protein 1)
- SLC25A12 (solute carrier family 25 member 12)
- DPM2 (dolichyl-phosphate mannosyltransferase subunit 2, regulatory)
- SYNJ1 (synaptojanin 1)
- WASF1 (WASP family member 1)
- NRXN1 (neurexin 1)
- CNPY3 (canopy FGF signaling regulator 3)
- CPLX1 (complexin 1)
- USP19 (ubiquitin specific peptidase 19)
- PNKP (polynucleotide kinase 3'-phosphatase)
- RNF13 (ring finger protein 13)
- ZNF292 (zinc finger protein 292)
- FRRS1L (ferric chelate reductase 1 like)
- CIZ1 (CDKN1A interacting zinc finger protein 1)
- PARS2 (prolyl-tRNA synthetase 2, mitochondrial)
- CNTNAP2 (contactin associated protein 2)
- PHGDH (phosphoglycerate dehydrogenase)
- PIGP (phosphatidylinositol glycan anchor biosynthesis class P)
- ADAM22 (ADAM metallopeptidase domain 22)
- TRIT1 (tRNA isopentenyltransferase 1)
- TWNK (twinkle mtDNA helicase)
- GUF1 (GTP binding elongation factor GUF1)
- ROGDI (rogdi atypical leucine zipper)
- ALG9 (ALG9 alpha-1,2-mannosyltransferase)
- DHDDS (dehydrodolichyl diphosphate synthase subunit)
- MTRFR (mitochondrial translation release factor in rescue)
- SIK1 (salt inducible kinase 1)
- FCSK (fucose kinase)
- PHACTR1 (phosphatase and actin regulator 1)
- CPEB1-AS1 (CPEB1 antisense RNA 1)
- BOLA3 (bolA family member 3)
- SCN1A-AS1 (SCN1A and SCN9A antisense RNA 1)

Score below 0.1, mostly text-mined (66):
- MECP2 (methyl-CpG binding protein 2)
- ALDH7A1 (aldehyde dehydrogenase 7 family member A1)
- DNM1L (dynamin 1L)
- WDR45 (WD repeat domain 45)
- PCDH19 (protocadherin 19)
- UBA5 (ubiquitin like modifier activating enzyme 5)
- ITPA (inosine triphosphatase)
- KCNA1 (potassium voltage-gated channel subfamily A member 1)
- POLG (DNA polymerase gamma, catalytic subunit)
- FARS2 (phenylalanyl-tRNA synthetase 2, mitochondrial)
- IQSEC2 (IQ motif and Sec7 domain ArfGEF 2)
- RHOBTB2 (Rho related BTB domain containing 2)
- PTPN23 (protein tyrosine phosphatase non-receptor type 23)
- VARS2 (valyl-tRNA synthetase 2, mitochondrial)
- AARS2 (alanyl-tRNA synthetase 2, mitochondrial)
- TRIM8 (tripartite motif containing 8)
- PIGO (phosphatidylinositol glycan anchor biosynthesis class O)
- ATP1A3 (ATPase Na+/K+ transporting subunit alpha 3)
- CACNA1C (calcium voltage-gated channel subunit alpha1 C)
- AP2M1 (adaptor related protein complex 2 subunit mu 1)
- COL4A1 (collagen type IV alpha 1 chain)
- CSNK1E (casein kinase 1 epsilon)
- CELSR3 (cadherin EGF LAG seven-pass G-type receptor 3)
- EPRS1 (glutamyl-prolyl-tRNA synthetase 1)
- GABRA2 (gamma-aminobutyric acid type A receptor subunit alpha2)
- GRIN2A (glutamate ionotropic receptor NMDA type subunit 2A)
- KCNC1 (potassium voltage-gated channel subfamily C member 1)
- KCNQ3 (potassium voltage-gated channel subfamily Q member 3)
- MEF2C (myocyte enhancer factor 2C)
- MT-ND1 (mitochondrially encoded NADH dehydrogenase 1)
- ABCB1 (ATP binding cassette subfamily B member 1)
- POMC (proopiomelanocortin)
- QARS1 (glutaminyl-tRNA synthetase 1)
- RARS1 (arginyl-tRNA synthetase 1)
- SLC1A4 (solute carrier family 1 member 4)
- UGP2 (UDP-glucose pyrophosphorylase 2)
- USP9X (ubiquitin specific peptidase 9 X-linked)
- MADD (MAP kinase activating death domain)
- SLC13A2 (solute carrier family 13 member 2)
- USP6 (ubiquitin specific peptidase 6)
- ABCB6 (ATP binding cassette subfamily B member 6 (LAN blood group))
- SLC9A6 (solute carrier family 9 member A6)
- ARFGEF1 (ARF guanine nucleotide exchange factor 1)
- GNB5 (G protein subunit beta 5)
- SLC35A3 (solute carrier family 35 member A3)
- BSCL2 (BSCL2 lipid droplet biogenesis associated, seipin)
- BCL11A (BCL11 transcription factor A)
- RETREG1 (reticulophagy regulator 1)
- CNNM2 (cyclin and CBS domain divalent metal cation transport mediator 2)
- MBD5 (methyl-CpG binding domain protein 5)
- KCNQ5 (potassium voltage-gated channel subfamily Q member 5)
- MFF (mitochondrial fission factor)
- COQ8A (coenzyme Q8A)
- RARS2 (arginyl-tRNA synthetase 2, mitochondrial)
- THOC2 (THO complex subunit 2)
- SLC12A5 (solute carrier family 12 member 5)
- NUFIP2 (nuclear FMR1 interacting protein 2)
- DOCK6 (dedicator of cytokinesis 6)
- NAPB (NSF attachment protein beta)
- IRF2BPL (interferon regulatory factor 2 binding protein like)
- PIGS (phosphatidylinositol glycan anchor biosynthesis class S)
- PRRT2 (proline rich transmembrane protein 2)
- PRICKLE1 (prickle planar cell polarity protein 1)
- AFG2A (AAA ATPase AFG2A)
- BRAT1 (BRCA1 associated ATM activator 1)
- ECT (centralopathic epilepsy)

Disease: Epileptic encephalopathy
UMLS: C0543888
